Organism: Rattus norvegicus
Source: Gene Ontology annotations
Aspect: biological process
Evidence codes: IBA biological aspect of ancestor; IEA electronic annotation; ISO sequence orthology; ISS sequence or structural similarity

Genes annotated directly (10):
- Cdkn1a (cyclin-dependent kinase inhibitor 1A): acts upstream of or within, ISO | involved in, IEA
- Tp53 (tumor protein p53): acts upstream of or within, ISO | involved in, ISO
- Batf (basic leucine zipper ATF-like transcription factor): involved in, ISS; IEA; ISO
- Chek2 (checkpoint kinase 2): acts upstream of or within, ISO | involved in, IEA
- Kat5 (lysine acetyltransferase 5): involved in, ISS; ISO
- Atrx (ATRX, chromatin remodeler): involved in, ISS; ISO
- Foxm1 (forkhead box M1): involved in, IBA; ISO
- Prap1 (proline-rich acidic protein 1): involved in, ISS; IEA; ISO
- Usp10 (ubiquitin specific peptidase 10): involved in, ISS; IBA; ISO
- E2f7 (E2F transcription factor 7): involved in, ISS; IEA; ISO

Genes annotated directly: involved in, ISO (16):
Acer2 Bcl3 Cradd Hipk2 Mdm4 Muc1 Myo6 Ndrg1 Paxip1 Pcbp4 Ppp2r5c Rbm38 Rpl26 Rps27l Rps6ka6 Sp100

Genes annotated directly: acts upstream of or within, ISO (8):
Brca2, Mif, Ndufs6, Cables2, Slc39a7, Ppm1d, Foxo3, Slc39a13

Genes annotated directly: involved in, IEA; ISO (7):
Pidd1 Mdm2 Tfap4 Sesn2 Triap1 Casp2 Pml

GO term: DNA damage response, signal transduction by p53 class mediator
A cascade of processes induced by the cell cycle regulator phosphoprotein p53, or an equivalent protein, in response to the detection of DNA damage.
Identifier: GO:0030330
Parent terms: is a signal transduction in response to DNA damage; is a signal transduction by p53 class mediator
